Organism: Mus musculus
Source: Mouse Genome Informatics, Mammalian Phenotype annotations of single-gene genotypes

Genes whose perturbation gives this phenotype (9):
- Atp7a (ATPase, copper transporting, alpha polypeptide): Atp7a<Mo-blo>/Y PMID:1115218; Atp7a<Mo-vbr>/Y PMID:4808708; Atp7a<Mo-blo>/Atp7a<+> PMID:1115218; 5 more
- Fbn1 (fibrillin 1): Fbn1<tm2Rmz>/Fbn1<tm2Rmz> PMID:10097121
- Lox (lysyl oxidase): Lox<tm1Ikh>/Lox<tm1Ikh> PMID:12473682; Lox<tm1Soin>/Lox<tm1Soin> PMID:12417550
- Mrtfb (myocardin related transcription factor B): Mrtfb<tm1.1Msp>/Mrtfb<tm1.1Msp> PMID:22899851
- Mus81 (MUS81 structure-specific endonuclease subunit): Mus81<tm1Esse>/Mus81<tm1Esse> PMID:17293478
- Pkd1 (polycystin 1, transient receptor potential channel interacting): Pkd1<tm1Djmp>/Pkd1<tm1Djmp> PMID:15496422
- Tgfb2 (transforming growth factor, beta 2): Tgfb2<tm1Doe>/Tgfb2<+> PMID:22772368
- Timp1 (tissue inhibitor of metalloproteinase 1): Timp1<tm1Pds>/Timp1<tm1Pds> PMID:15364874; Timp1<tm1Pds>/Y PMID:15364874
- Tnf (tumor necrosis factor): Tnf<Bpsm1>/Tnf<+> PMID:26195802; Tnf<Bpsm1>/Tnf<Bpsm1> PMID:26195802

Further genes annotated to more specific terms (5):
Efemp2 Klf15 Tgfbr1 Tgfbr2 Timp3

Phenotype: aortic aneurysm
a protruding sac formed by the dilation of the wall of the aorta resulting from a weakening of the vessel wall
Identifier: MP:0006278
Parent terms: is a aneurysm; is a dilated aorta
Child terms with annotated genes: thoracic aorta aneurysm (6); abdominal aorta aneurysm (2)
